response to carbon monoxide
Mus musculus, Gene Ontology annotations

Any process that results in a change in state or activity of a cell or an organism (in terms of movement, secretion, enzyme production, gene expression, etc.) as a result of a carbon monoxide (CO) stimulus.

Identifier: GO:0034465
Parent terms: is a response to oxygen-containing compound
Aspect: biological process
Evidence codes: IEA electronic annotation; ISO sequence orthology

Genes annotated directly (3):
- Il10 (interleukin 10): involved in, IEA
- Sod1 (superoxide dismutase 1, soluble): involved in, IEA
- Kcnma1 (potassium large conductance calcium-activated channel, subfamily M, alpha member 1): involved in, ISO
